Organism: Xenopus laevis
Source: Alliance of Genome Resources disease annotations
Evidence codes: IEA electronic annotation

Associated genes (2):
- gars1.S (glycyl-tRNA synthetase 1 S homeolog): implicated via orthology, IEA based on GARS1 (Hsa)
- gars1.L (glycyl-tRNA synthetase 1 L homeolog): implicated via orthology, IEA based on GARS1 (Hsa)

Disease: Charcot-Marie-Tooth disease type 2D
A Charcot-Marie-Tooth disease type 2 that has material basis in mutation in the GARS1 gene.
Identifier: DOID:0110164
Synonyms: autosomal dominant Charcot-Marie-Tooth disease type 2D; Charcot-Marie-Tooth disease, axonal, Type 2D; Charcot-Marie-Tooth disease, neuronal, Type 2D; Charcot-Marie-Tooth neuropathy, type 2D; CMT2D
Parent terms: is a Charcot-Marie-Tooth disease type 2; is a autosomal dominant disease
